# ZNF713 (zinc finger protein 713)

Organism: Homo sapiens
Source: ChEA3 tissue library, circulatory
Content: genes co-expressed with the factor in samples of this tissue

Co-expressed genes (300):
ZNF665 LRRC74B NANOG CA5A RP11-111M22.2 EML6 NPFFR1 TOGARAM2 CYP3A5 ZNF660 RO60 ZNF527 XPNPEP3 AP003068.18 RSKR GPLD1 PGBD4 ZNF835 SCIN HYKK SEC14L6 FBXO48 ZNF674 TCEANC ANKS4B
NCMAP TRAPPC2 KLHL33 RC3H1 ZNF121 RP5-1198O20.5 LILRA2 ABHD18 FRRS1L NUGGC ZBTB8B ETFBKMT ZNF273 SAG UQCRHL METTL21A GCNT3 SUZ12P1 ETNK1 RP11-10O17.1 CHST12 CYP4F8 GIPR ACVR2B TRIM72
ZBTB8A GPM6B OPRD1 SEPTIN14 ZNF556 C3orf70 ZNF493 MOGAT3 CYP1A2 CTC-281F24.3 CHRNA7 TFAP4 CEP43 MEIOC PIAS2 AC010287.1 TRIM13 CDC20B ZNF662 MYO15A LRRC19 C12orf60 ZNF382 CHDH PLA2G4D
ADGRD2 KIR3DX1 ZNF969P RFTN2 KCNA7 PLEKHA3 FAM221A ZKSCAN3 MCF2L2 BACH2 MDM4 UPB1 ZNF891 TNRC6B FAM227A TMEM266 ARIH1 ZNF385C PTAFR WDR31 TSPAN19 ZNF738 ZNF383 ALG14 GSTO2
ERBB3 CDKL1 ZNF345 RP11-231P20.2 CTD-2521M24.4 CCR4 ZNF566 SLC36A2 FBXL20 SLC24A4 IZUMO1 ZNF101 EXOSC6 RIC3 SDK2 RP11-307A17.2 ZNF268 PPM1K ZNF333 NCOA1 ZNF652 AC000367.1 MOBP KCNJ15 ZNF540
RHD GPR85 PLA2G2D SH2D3A SFXN2 PHACTR1 LGI1 GPM6A PTCHD1 CFAP68 VENTX AC156455.2 AKAP5 ST8SIA1 C2orf68 VWA5B1 PTGES3L AC007040.11 ZNF396 MEFV MACC1 GDAP2 FAM186A SLC14A2 FBXO27
GPR83 MARVELD3 RASSF6 KCNJ14 VDAC1P8 TMC4 KIF6 TCF23 HYCC2 ZNF826P TSLIG3C PAPOLG SRARP RP11-586D19.1 ZNF486 ILDR2 CNR2 ZNF677 NT5DC3 RNF157 MARVELD2 PLXDC1 ZC3H12D EIF4E AP4S1
CROCCP3 SMYD4 RPS6KA5 HLA-DQA1 ZNF568 MLLT3 RP11-762H8.2 TMEM144 TTYH1 C5AR2 DUSP19 NEK5 RP4-701O16.5 ZNF286B HOGA1 TMEM33 ZNF8 HSPBAP1 ZNF490 CRPPA LRRC57 ZNF284 SPATA17 CHST5 DMAC2L
CFAP107 SLC24A2 RAB12 C16orf54 FZD3 WDR17 SLC4A5 TMEM68 RIMS2 ONECUT3 GSDMA BMPR1B ZNG1C LYPD5 FOXP2 ACSF3 ABHD1 PRRG3 MTPAP ZFAND4 CDH7 RPP14 MMS22L CFAP251 ATP1B2
MYO18A CACNA1A BCL11A RP11-484L7.1 FOXP1 SFI1 DENND2C CADM1 ZNF766 ZNF70 CFAP97D1 NCAM1 C1orf167 RFFL PXYLP1 GATAD2B RP11-286N22.8 DNAL1 GANC IBA57 CNOT2 NCALD ESR2 EFNA5 ST8SIA4
SLC30A4 DPY19L1P1 MAS1 AMY2B ANKS1B KLRK1 ZNF234 RASGRP4 PCDHGA8 NAALADL2 GYG2P1 ZCCHC8 ZNF7 SLX4IP CATSPERG ABRAXAS1 TLK1 CA6 RP11-58E21.1 GTF2IRD2 MRPL42 DDX25 FOXL2NB ASB3 LUZP2
RNASEH2B C15orf40 BCORP1 CEPT1 TRMT9B ATP6V0A2 SSTR2 AC016712.1 CNDP1 SLITRK5 SKIDA1 CATSPER2 PHACTR3 DCAF16 RP11-1016B18.1 WDR93 AICDA NAPG NOVA1 SLC35E3 HCAR1 PCDHB1 SEC14L5 ZNF570 CTCFL
